SNHG15 (small nucleolar RNA host gene 15)
Homo sapiens, LncTarD

Positively regulated targets (20):
- CD274 (CD274 molecule): Gastric cancer, ceRNA(miR-141), immune evasion(+); PMID 32943878
- CDC42 (cell division cycle 42): Malignant glioma, ceRNA(miR-153), angiogenesis(-); Malignant glioma, ceRNA(miR-153), cell proliferation(+);cell migration(+); PMID 29048682, 34771549
- CDK6 (cyclin dependent kinase 6): Glioblastoma, tumorigenesis(+);chemoresistance(+); Glioblastoma, ceRNA(miR-627-5p), chemoresistance(+);cell stemness(+);tumorigenesis(+);chemosensitivity(-); PMID 31462285
- CTNNB1 (catenin beta 1): Glioblastoma, tumorigenesis(+);chemoresistance(+); PMID 31462285
- E2F2 (E2F transcription factor 2): Hepatocellular carcinoma, ceRNA(miR-141-3p), cell proliferation(+);cell migration(+);cell invasion(+).; PMID 31310393
- EGFR (epidermal growth factor receptor): Glioblastoma, tumorigenesis(+);chemoresistance(+); PMID 31462285
- FKBP1A (FKBP prolyl isomerase 1A): Prostate cancer, ceRNA(miR-338-3p), cell proliferation(+);cell migration(+);cell invasion(+);cell viability(+); PMID 30981837
- FOS (Fos proto-oncogene, AP-1 transcription factor subunit): Colorectal cancer, ceRNA(miR-388-3p), cell proliferation(+); PMID 30945457
- HDAC2 (histone deacetylase 2): Hepatocellular carcinoma, ceRNA(miR-490-3p), cell proliferation(+);cell invasion(+);cell migration(+); PMID 31636472
- MMP2 (matrix metallopeptidase 2): Gastric cancer, cell proliferation(+);cell invasion(+); PMID 26662309
- MMP9 (matrix metallopeptidase 9): Gastric cancer, cell proliferation(+);cell invasion(+); PMID 26662309
- RAB14 (RAB14, member RAS oncogene family): Colorectal cancer, ceRNA(miR-388-4p), cell proliferation(+); PMID 30945457
- SIRT1 (sirtuin 1): Colorectal cancer, ceRNA(miR-141), tumor growth(+);cell metastasis(+);WNT/beta-catenin signaling pathway(-); Ischemic stroke, ceRNA(miR-141), oxidative stress(+); PMID 31213086, 34868528
- SOX2 (SRY-box transcription factor 2): Glioblastoma, tumorigenesis(+);chemoresistance(+); PMID 31462285
- TNFRSF11A (TNF receptor superfamily member 11a): Spinal tuberculosis, cancer progression(+); PMID 31696491
- TNFSF11 (TNF superfamily member 11): Spinal tuberculosis, cancer progression(+); PMID 31696491
- TP53INP1 (tumor protein p53 inducible nuclear protein 1): Cerebral ischemia-reperfusion injury, ceRNA(miR-455-3p), cell viability(+);apoptosis process(+);inflammatory response(+); PMID 33528807
- VEGFA (vascular endothelial growth factor A): Malignant glioma, ceRNA(miR-153), angiogenesis(-); Malignant glioma, ceRNA(miR-153), cell proliferation(+);cell migration(+); PMID 29048682, 34771549
- YAP1 (Yes1 associated transcriptional regulator): Papillary thyroid carcinoma, ceRNA(miR-200a-3p), Hippo signaling pathway(+); PMID 30237435
- ZEB2 (zinc finger E-box binding homeobox 2): Hepatocellular carcinoma, ceRNA(miR-141-3p), cell proliferation(+);cell migration(+);cell invasion(+).; PMID 31310393

Negatively regulated targets (5):
- ICAM1 (intercellular adhesion molecule 1): Kidney disease, ceRNA(miR-141), cell viability(+); PMID 33506255
- miR-211-3p: Breast cancer, sponge, cell proliferation(+);cell migration(+);cell invasion(+); Lung cancer, cell proliferation(+);cell migration(+); PMID 29217194, 30402848
- miR-338-3p: Colorectal cancer, sponge, cell proliferation(+); PMID 30945457
- MIR141 (microRNA 141): Osteosarcoma, sponge, cell proliferation(+);cell invasion(+);cell autophagy(-); PMID 28720111
- MIR627 (microRNA 627): Glioblastoma, tumorigenesis(+);chemoresistance(+); PMID 31462285
